Organism: Homo sapiens
Source: ChEA3, Enrichr query co-occurrence library
Content: the 300 genes that most often appear with the factor in gene lists submitted for enrichment analysis

Co-occurring genes (295):
HAND2, GATA6, GATA3, GATA4, MSX2, TBX3, PITX2, GATA2, DLK1, TWIST1, PDGFRA, COL1A1, MSX1, FOXF1, IGF2, EGR1, BHLHE40, BMP7, CYP26A1, TINAGL1, PITX1, LEF1, FOXC1, MEIS1, SNAI2,
TFAP2A, EOMES, FOXC2, MEIS2, EBF2, IGFBP3, ISL1, SOX17, SPARC, WNT5A, HEY1, OSER1, TBX20, EPAS1, TFAP2C, CYP1B1, CDX2, SP5, SFRP2, PTP4A3, HOXB2, ZIC2, NR2F2, COL5A1, SLC6A2,
SIX1, HOOK2, FGFR2, AURKB, BCL11A, KRT8, MAFB, VCAN, ID3, CXCR4, COL4A1, IRX3, ALDH1A2, OTX2, DLX3, LHX1, BMP2, FOS, H19, BMP4, KRT18, KDR, EBF3, LAMA1, TBX2,
GATA5, PXDN, FOXF2, PRDM6, ACTA1, COL3A1, ATF3, ACTA2, CCND1, COL4A2, HOXB5, ANKRD1, NCOA3, JUN, GBX2, CGNL1, EPHA4, IGFBP5, SFRP1, HAPLN1, PCDH10, HOXB7, RORA, INSM1, PARM1,
OTX1, FLT1, CRABP1, STC2, TCF21, LPAR1, TPM1, HEY2, PRRX1, CBLN1, FZD9, GATD3, GJA1, PKDCC, BARX1, NR2F1, SHISA2, BAMBI, ALX4, SHISA3, NEFL, MYC, LHX2, LOXL2, MYCN,
SERPINB8, FOXA2, IRX2, SERPINE2, EPCAM, NPNT, CACNA1A, NRP1, NPY, CKB, DKK1, PCDH7, ID2, SOX11, LGALSL, SALL4, CDH11, DLEC1, ACTC1, FZD2, ACKR3, LMX1B, LRRN4, KLF4, PTH1R,
COL2A1, LOX, SOX2, FOXQ1, HOXA1, COL13A1, KRT19, TGFBI, IGFBP2, NR5A2, NR5A1, CLDN3, TBX4, NPTX1, ZIC3, MFAP4, FRZB, DSP, EN1, MEF2C, HMGA2, FBN2, PAX6, SLIT2, ADM,
FLNC, WNT6, HOXD10, PXMP2, WT1, CCN1, FLRT2, PAX2, TESC, ANXA1, FGF8, MECOM, PRDM1, AHNAK, RGMA, COLEC12, HHAT, HOOK1, TNC, PPARG, CEBPA, NELL2, GUCY1A1, GDF6, SOX9,
IRX4, CA4, THBS1, ASIC2, ZBTB16, KIF1A, SNAI1, PROX1, CXCL12, CRYAB, PRPH, DLX5, GSC, DDR2, TBX5, HOXC10, SEMA6A, RELN, POLR2D, KLF6, HOXC6, SEMA5B, TFAP2B, GAD1, GAS1,
EFNA1, SPON1, IGDCC3, HIC1, CXCL10, FZR1, RHOU, FOXD3, COL1A2, EGR2, RUNX1, IRX5, APOE, FOXA1, MRTFA, CPA4, DDIT4, LUM, EGFR, RHOB, NFATC1, TCF7L1, CDH15, IRX1, HOXC4,
NNAT, OLFML3, SLC30A3, PDZRN3, SLIT1, GLI2, HMX1, LGALS12, HOXB8, EGR3, PAX3, RGS5, SVEP1, COL12A1, LEFTY2, KANK4, ZIC1, SOX3, RYR2, NGFR, VIM, KIT, IL6, NTRK2, PRICKLE1,
ONECUT2, COL5A2, ESRRG, TNNI3, CADM1, PLPPR3, EEF1A2, COLEC11, SMAD6, CLDN6, CDKN1A, FN1, HLX, NTF3, EFNB2, TOX4, NPRL3, LGALS1, HOXC8, LMO2

Transcription factor: HAND1 (heart and neural crest derivatives expressed 1)
